TG(22:2(13Z,16Z)/18:1(11Z)/20:4(8Z,11Z,14Z,17Z))
Homo sapiens, Harmonizome dataset HMDB Metabolites of Enzymes

Link: http://www.hmdb.ca/metabolites/HMDB54436
Set type: metabolite
Association: protein-metabolite associations by manual literature curation
Measurement: association by literature curation

Genes (34):
- APOA1 (apolipoprotein A1)
- APOA4 (apolipoprotein A4)
- APOA5 (apolipoprotein A5)
- APOB (apolipoprotein B)
- APOC3 (apolipoprotein C3)
- APOE (apolipoprotein E)
- CD36 (CD36 molecule (CD36 blood group))
- CEL (carboxyl ester lipase)
- CES1 (carboxylesterase 1)
- CETP (cholesteryl ester transfer protein)
- CPT1A (carnitine palmitoyltransferase 1A)
- CPT1B (carnitine palmitoyltransferase 1B)
- CPT2 (carnitine palmitoyltransferase 2)
- DGAT1 (diacylglycerol O-acyltransferase 1)
- DGAT2 (diacylglycerol O-acyltransferase 2)
- LIPA (lipase A, lysosomal acid type)
- LIPC (lipase C, hepatic type)
- LIPE (lipase E, hormone sensitive type)
- LIPF (lipase F, gastric type)
- LIPG (lipase G, endothelial type)
- LPL (lipoprotein lipase)
- MGLL (monoglyceride lipase)
- MOGAT1 (monoacylglycerol O-acyltransferase 1)
- MOGAT2 (monoacylglycerol O-acyltransferase 2)
- MOGAT3 (monoacylglycerol O-acyltransferase 3)
- MTTP (microsomal triglyceride transfer protein)
- P4HB (prolyl 4-hydroxylase subunit beta)
- PLB1 (phospholipase B1)
- PNLIP (pancreatic lipase)
- PNLIPRP1 (pancreatic lipase related protein 1)
- PNLIPRP2 (pancreatic lipase related protein 2 (gene/pseudogene))
- PNPLA3 (patatin like domain 3, 1-acylglycerol-3-phosphate O-acyltransferase)
- PNPLA4 (patatin like domain 4, phospholipase and triacylglycerol lipase)
- SLC27A1 (solute carrier family 27 member 1)
